GO term: medium-chain fatty acid biosynthetic process
Species: Drosophila melanogaster
Database: Gene Ontology annotations
Description: The chemical reactions and pathways resulting in the formation of a medium-chain fatty acid. A medium-chain fatty acid has an aliphatic tail containing 6 to 12 carbons.
Identifier: GO:0051792
Synonyms: medium chain fatty acid biosynthesis; medium chain fatty acid biosynthetic process; medium-chain fatty acid anabolism; medium-chain fatty acid biosynthesis; medium-chain fatty acid formation; medium-chain fatty acid synthesis
Parent terms: is a fatty acid biosynthetic process; is a medium-chain fatty acid metabolic process
Aspect: biological process
Evidence codes: IBA biological aspect of ancestor

Genes annotated directly (2):
- Hydr1 (alpha/beta hydrolase 1): involved in, IBA
- Hydr2 (alpha/beta hydrolase2): involved in, IBA
